# endocytosis

Organism: Mus musculus
Source: Gene Ontology annotations
Aspect: biological process
Further genes annotated only to more specific terms: 339
Evidence codes: IBA biological aspect of ancestor; IDA direct assay; IEA electronic annotation; IMP mutant phenotype; ISO sequence orthology; ISS sequence or structural similarity; NAS non-traceable author statement; TAS traceable author statement

A cellular process in which cells take up external materials or membrane constituents by the invagination of a part of the plasma membrane to form a new membrane-bounded vesicle.

Genes annotated directly (61):
- Picalm (phosphatidylinositol binding clathrin assembly protein): involved in, IEA; ISO
- Rab34 (RAB34, member RAS oncogene family): acts upstream of or within, IDA PMID:12446704
- Rinl (Ras and Rab interactor-like): acts upstream of or within, IDA PMID:21419809
- Wdr72 (WD repeat domain 72): acts upstream of or within, IMP PMID:35181734
- Mamdc4 (MAM domain containing 4): acts upstream of or within, IMP PMID:29322087
- Cav2 (caveolin 2): acts upstream of or within, TAS PMID:10373486
- Hip1r (huntingtin interacting protein 1 related): involved in, IEA; IBA
- Itsn1 (intersectin 1 (SH3 domain protein 1A)): acts upstream of or within, IMP PMID:31718706
- Lrrk2 (leucine-rich repeat kinase 2): involved in, IEA; ISO
- Hras (Hras proto-oncogene, GTPase): acts upstream of or within, IDA PMID:12446704
- Npc1 (NPC intracellular cholesterol transporter 1): acts upstream of or within, IMP PMID:15078881
- Cav3 (caveolin 3): acts upstream of or within, TAS PMID:10373486; IMP (occurs in cell of skeletal muscle; occurs in skeletal muscle tissue) PMID:14600260
- Cd209d (CD209d antigen): acts upstream of or within, IDA PMID:19770268
- Marco (macrophage receptor with collagenous structure): acts upstream of or within, IMP PMID:19201851 | involved in, IEA
- Wasf2 (WASP family, member 2): acts upstream of or within, IDA PMID:12446704
- Necap1 (NECAP endocytosis associated 1): involved in, IMP PMID:14555962; IEA
- Josd1 (Josephin domain containing 1): acts upstream of or within, IDA PMID:23625928
- Snx10 (sorting nexin 10): acts upstream of or within, IMP (occurs in osteoclast) PMID:25811986
- Snx9 (sorting nexin 9): involved in, IEA; ISS; IBA; ISO
- Eps15 (EGFR pathway substrate 15): involved in, IBA; IEA
- Creg1 (cellular repressor of E1A-stimulated genes 1): acts upstream of or within, IMP PMID:33966596
- Sort1 (sortilin 1): acts upstream of or within, IMP PMID:24163244 | involved in, ISS; IBA; IEA; ISO
- Steap2 (six transmembrane epithelial antigen of prostate 2): involved in, ISS; IEA; ISO
- Dnm2 (dynamin 2): involved in, IMP PMID:24638168; IMP PMID:32065700; ISO
- Flot1 (flotillin 1): acts upstream of or within, ISO
- Hip1 (huntingtin interacting protein 1): involved in, IDA PMID:11604514; IEA; IBA
- Ehd2 (EH-domain containing 2): acts upstream of or within, IDA PMID:14676205; IDA PMID:15247266 | involved in, IBA
- Syp (synaptophysin): acts upstream of or within, TAS PMID:12271488 | involved in, ISS; ISO
- Ankfy1 (ankyrin repeat and FYVE domain containing 1): involved in, NAS PMID:10092534
- Cln3 (CLN3 lysosomal/endosomal transmembrane protein, battenin): acts upstream of or within, IMP (occurs in brain microvascular endothelial cell) PMID:24792215 | involved in, IEA
- Eqtn (equatorin, sperm acrosome associated): acts upstream of or within, IDA PMID:19285662 | involved in, IEA; IBA
- Kcnq3 (potassium voltage-gated channel, subfamily Q, member 3): acts upstream of or within, IMP PMID:21466805
- Scara5 (scavenger receptor class A, member 5): involved in, IDA PMID:19154717; IBA; IEA
- Rab1a (RAB1A, member RAS oncogene family): involved in, ISS; ISO; IEA
- Scamp1 (secretory carrier membrane protein 1): involved in, ISO; IEA
- Ehd1 (EH-domain containing 1): acts upstream of or within, IDA PMID:15247266 | involved in, IBA; IEA; ISO
- Snx33 (sorting nexin 33): involved in, IEA; ISS; IBA; ISO
- Cdc42 (cell division cycle 42): acts upstream of or within, IMP (occurs in brain microvascular endothelial cell) PMID:24792215 | involved in, IBA
- Itsn2 (intersectin 2): acts upstream of or within, IMP PMID:31718706
- Chrna7 (cholinergic receptor, nicotinic, alpha polypeptide 7): acts upstream of or within, IMP PMID:16025111
- Arr3 (arrestin 3, retinal): acts upstream of or within, IDA PMID:15218143
- Sh3gl3 (SH3-domain GRB2-like 3): involved in, IEA; IBA
- Inppl1 (inositol polyphosphate phosphatase-like 1): involved in, IEA; ISO
- Myo6 (myosin VI): acts upstream of or within, IMP PMID:15657400 | involved in, IBA; IEA; ISO
- Dennd1a (DENN domain containing 1A): involved in, ISS; IBA; ISO
- Kcnq2 (potassium voltage-gated channel, subfamily Q, member 2): acts upstream of or within, IMP PMID:21466805
- Rab5a (RAB5A, member RAS oncogene family): acts upstream of or within, IDA PMID:12446704; IDA PMID:8197185 | involved in, ISS; IBA; IEA; ISO
- Shh (sonic hedgehog signaling molecule): acts upstream of or within, IDA PMID:18477453
- Slitrk1 (SLIT and NTRK-like family, member 1): acts upstream of or within, IMP PMID:36085162
- Rac1 (Rac family small GTPase 1): acts upstream of or within, IDA PMID:12446704
- Cacfd1 (calcium channel flower domain containing 1): acts upstream of or within, IMP (occurs in cytotoxic T cell; has input Vamp2) PMID:39694922
- Lipa (lipase A, lysosomal acid type): acts upstream of or within, IMP PMID:33357458
- Bin3 (bridging integrator 3): involved in, IEA; IBA
- Clcn5 (chloride channel, voltage-sensitive 5): acts upstream of or within, IMP PMID:12815097
- Cd209b (CD209b antigen): acts upstream of or within, IDA PMID:19770268
- Snx18 (sorting nexin 18): involved in, ISS; IBA; ISO
- Cav1 (caveolin 1, caveolae protein): acts upstream of or within, TAS PMID:10373486
- Micall1 (microtubule associated monooxygenase, calponin and LIM domain containing -like 1): involved in, ISS; IEA; ISO
- Ston1 (stonin 1): acts upstream of or within, IDA (has input Cspg4) PMID:26437238; IMP (has input Cspg4) PMID:26437238 | involved in, IEA
- App (amyloid beta precursor protein): acts upstream of or within, IMP PMID:16025111
- Tbc1d2b (TBC1 domain family, member 2B): involved in, ISS; IEA; ISO

Genes annotated directly: involved in, IBA (37):
Reps2 Myo1g Nckipsd Myo1b Rhoj Myo5b Rhoq Reps1 Eps15l1 Atp9a Rab20 Myo5a Myo15a Myo1d Myo1f Myo7b Sh3gl1 Atp9b Myo5c Myo7a Myo1h Dennd1c Ppt1 Rhov Myo1c
Sh3glb1 Pik3c3 Sh3glb2 Myo19 Dennd1b Mib1 Ehd4 Ehd3 Ap3b2 Ap4b1 Rhou Myo1a

Genes annotated directly: involved in, ISO (11):
Arrb1, Arrb2, Atp6v1h, Dnm1, Dnm3, Epn1, Ldlr, Lrp2, Nucleolin, Rab22a, Snap91

Genes annotated directly: involved in, ISS; IBA; IEA; ISO (5):
- Rab5b (RAB5B, member RAS oncogene family)
- Eea1 (early endosome antigen 1)
- Myo1e (myosin IE)
- Rab5c (RAB5C, member RAS oncogene family)
- C9orf72 (C9orf72, member of C9orf72-SMCR8 complex)

Genes annotated directly: involved in, IEA (7):
- Rabep2 (rabaptin, RAB GTPase binding effector protein 2)
- Stab1 (stabilin 1)
- Necap2 (NECAP endocytosis associated 2)
- Msr1 (macrophage scavenger receptor 1)
- Ston2 (stonin 2)
- Fnbp1 (formin binding protein 1)
- Rabep1 (rabaptin, RAB GTPase binding effector protein 1)

Genes annotated directly: involved in, ISS; ISO (4):
Dpysl2, Lrp8, Pik3c2a, Stab2

Shown not to apply (2):
- Rab11b (RAB11B, member RAS oncogene family): involved in, IMP PMID:10942597
- Rab17 (RAB17, member RAS oncogene family): involved in, IMP PMID:9624171

Identifier: GO:0006897
Synonyms: endocytic import into cell; vesicle endocytosis
Parent terms: is a import into cell
Child terms with annotated genes: receptor-mediated endocytosis (191); pinocytosis (12); phagocytosis (148); sperm entry (1); ubiquitin-dependent endocytosis (8); caveolin-mediated endocytosis (5); presynaptic endocytosis (65); postsynaptic endocytosis (13)
